# inviable after spore germination, multiple cell divisions, branched, elongated cell

Organism: Schizosaccharomyces pombe
Source: PomBase single-locus phenotype annotations

A phenotype in which a spore germinates to produce a cell that is elongated and branched (and septated), and undergoes two or more rounds of cell division and then dies.

Genes whose perturbation gives this phenotype (12):
- mzt1 (putative mitotic spindle organizing protein Mzt1): mzt1delta (deletion, microscopy) PMID:23885124; mzt1delta (deletion, microscopy) PMID:24006493
- naa25 (NatB N-acetyltransferase complex regulatory subunit Naa25): naa25delta (deletion, microscopy) PMID:23697806
- myo2 (myosin II heavy chain myo2): myo2delta (deletion, microscopy) PMID:9415380
- tfb4 (transcription factor TFIIH complex subunit Tfb4): tfb4delta (deletion, microscopy) PMID:23697806
- acr1 (RNA polymerase I upstream activation factor complex subunit Acr1): acr1delta (deletion, microscopy) PMID:23697806
- jmj3 (Lid2 complex histone demethylase H3-K36 subunit Jmj3): jmj3delta (deletion, microscopy) PMID:23697806
- tbc1 (tubulin specific chaperone cofactor C Tbc1): tbc1delta (deletion, microscopy) PMID:23697806
- pmh1 (transcription factor TFIIK complex ubiquitin-protein ligase E3 subunit, Pmh1): pmh1delta (deletion, microscopy) PMID:23697806
- tra2 (phosphatidylinositol kinase-like protein Tra2): tra2delta (deletion, microscopy) PMID:23697806
- ssl1 (transcription factor TFIIH complex subunit Ssl1): ssl1delta (deletion, microscopy) PMID:23697806
- mtr10 (karyopherin Mtr10): mtr10delta (deletion, microscopy) PMID:23697806
- skb15 (p21-activated protein kinase inhibitor Skb15): skb15delta (deletion, microscopy) PMID:23697806

Further genes annotated to more specific terms (1):
- alp41 (GTP-binding protein involved in beta-tubulin folding Alp41)

Identifier: FYPO:0002170
Synonyms: inviable after spore germination, multiple cell divisions, elongated and branched cell; inviable following spore germination, multiple cell divisions, branched, elongated cell; inviable germinated spore, multiple cell divisions, branched, elongated cell; lethal after spore germination, multiple cell divisions, branched, elongated cell
Parent terms: is a inviable after spore germination, multiple cell divisions, elongated cell
Child terms with annotated genes: inviable after spore germination, multiple cell divisions, branched, curved, elongated cell (1)
